Relations of Homo sapiens MIB2 in curated interaction databases, through Pathway Commons

MIB2 interacts with ACTA1 (BioGRID) [PMID 14507647]; ACTC1 (HPRD) [PMID 14507647]; APEX1 (BioGRID) [PMID 28986522]; AZI2 (IntAct) [PMID 21903422]; BAGE2 (BioGRID) [PMID 33961781]; BCL10 (BioGRID) [PMID 21896478]; C6orf15 (BioGRID) [PMID 33961781]; CCT2 (BioGRID) [PMID 33961781]; CCT3 (BioGRID) [PMID 33961781]; CCT5 (BioGRID) [PMID 33961781]; CCT7 (BioGRID) [PMID 33961781]; CD274 (BioGRID) [PMID 36719382]; CEP128 (IntAct/BioGRID) [PMID 26638075]; CFLAR (BioGRID) [PMID 33469115]; CHRNB4 (BioGRID) [PMID 33961781]; CUL3 (BioGRID) [PMID 35563538]; CYLD (BioGRID) [PMID 25565632, 31366726]; DEFB125 (BioGRID) [PMID 33961781]; DMTN (BioGRID) [PMID 33961781]; ELANE (BioGRID) [PMID 33961781]; F9 (IntAct/BioGRID) [PMID 28514442, 33961781]; GRIN2B (BioGRID) [PMID 17962190]; HIF1AN (IntAct/BioGRID) [PMID 26972000]; HNRNPH1 (BioGRID) [PMID 26760575]; IKBKG (BioGRID) [PMID 21896478].
MIB2 interacts with IKZF1 (IntAct/BioGRID) [PMID 28514442, 33961781]; IKZF5 (IntAct/BioGRID) [PMID 28514442, 33961781]; IST1 (BioGRID) [PMID 26344197]; JAG2 (BioGRID) [PMID 15920166]; KCNH2 (BioGRID) [PMID 33961781]; LOXL4 (BioGRID) [PMID 33961781]; LYPD6B (BioGRID) [PMID 33961781]; MACC1 (BioGRID) [PMID 33961781]; MAP3K7 (BioGRID) [PMID 21896478]; MAVS (BioGRID) [PMID 25142606]; MIB1 (IntAct) [PMID 21903422]; NAF1 (IntAct/BioGRID) [PMID 26496610]; NCL (IntAct/BioGRID) [PMID 30021884]; NUP58 (IntAct/BioGRID) [PMID 28514442, 33961781]; P2RY1 (IntAct/BioGRID) [PMID 28514442, 33961781]; PI15 (BioGRID) [PMID 33961781]; PLAAT3 (BioGRID) [PMID 33961781]; PLPPR4 (BioGRID) [PMID 33961781]; PMCH (BioGRID) [PMID 33961781]; RAB8A (BioGRID) [PMID 36719382]; RIPK1 (IntAct/BioGRID) [PMID 32707033, 33469115]; SERINC5 (BioGRID) [PMID 35474067]; SRP14 (BioGRID) [PMID 33961781]; SRPK2 (BioGRID) [PMID 26167880]; SYNE3 (BioGRID) [PMID 34079125].
MIB2 interacts with TBK1 (IntAct/BioGRID) [PMID 21903422]; TMEM74 (BioGRID) [PMID 33961781]; TNF (BioGRID) [PMID 27307491, 27545878, 33469115]; TNRC6A (BioGRID) [PMID 29395067]; TNRC6C (BioGRID) [PMID 29395067]; TOP3B (BioGRID) [PMID 35748872]; TRIP6 (BioGRID) [PMID 33961781]; UBE2D1 (BioGRID) [PMID 36719382]; UBE2D2 (BioGRID) [PMID 29643511]; UBE2N (BioGRID) [PMID 21903422]; UBE2U (IntAct/BioGRID) [PMID 19690564]; XRCC5 (IntAct/BioGRID) [PMID 26496610]; ZC3H7A (BioGRID) [PMID 29395067, 30995489].